Organism: Mus musculus
Source: miEAA, miRWalk GO mature

microRNAs (1):
- mmu-miR-155-5p

microRNA set: GO2000147 positive regulation of cell motility
